Organism: Danio rerio
Source: Gene Ontology annotations
Aspect: molecular function
Evidence codes: IBA biological aspect of ancestor; IDA direct assay; IEA electronic annotation; ISS sequence or structural similarity

Genes annotated directly (2):
- galcb: enables, IDA PMID:24463171; IEA
- galca: enables, IDA PMID:24463171; IEA; ISS; IBA

Genes annotated directly: enables, IEA (4):
lctla, gba1, lctlb, gba2

GO term: galactosylceramidase activity
Catalysis of the reaction: D-galactosyl-N-acylsphingosine + H2O = D-galactose + N-acylsphingosine.
Identifier: GO:0004336
Parent terms: is a glycosylceramidase activity
